Organism: Homo sapiens
Source: Harmonizome dataset GO Biological Process Annotations 2025
Set type: biological process
Association: gene-biological process associations from curated gene annotations
Measurement: association by literature curation

Genes (19):
- TMLHE (trimethyllysine hydroxylase, epsilon)
- LEP (leptin)
- SIRT4 (sirtuin 4)
- VDR (vitamin D receptor)
- PRDX5 (peroxiredoxin 5)
- ECSIT (ECSIT signaling integrator)
- SZT2 (SZT2 subunit of KICSTOR complex)
- DLC1 (DLC1 Rho GTPase activating protein)
- SPHK2 (sphingosine kinase 2)
- OXA1L (OXA1L mitochondrial inner membrane insertase)
- PHB2 (prohibitin 2)
- ABL2 (ABL proto-oncogene 2, non-receptor tyrosine kinase)
- NOS1AP (nitric oxide synthase 1 adaptor protein)
- IL1B (interleukin 1 beta)
- NT5DC2 (5'-nucleotidase domain containing 2)
- GZMA (granzyme A)
- ABL1 (ABL proto-oncogene 1, non-receptor tyrosine kinase)
- MT3 (metallothionein 3)
- SLAMF8 (SLAM family member 8)

Gene set: regulation of oxidoreductase activity
Any process that modulates the frequency, rate or extent of oxidoreductase activity, the catalysis of an oxidation-reduction (redox) reaction, a reversible chemical reaction in which the oxidation state of an atom or atoms within a molecule is altered. One substrate acts as a hydrogen or electron donor and becomes oxidized, while the other acts as hydrogen or electron acceptor and becomes reduced. (Gene Ontology, GO_0051341)
Link: http://amigo.geneontology.org/amigo/term/GO:0051341
